Organism: Homo sapiens
Source: miEAA, miRWalk GO mature

microRNAs (26):
- hsa-miR-23b-3p
- hsa-let-7a-5p
- hsa-miR-149-5p
- hsa-miR-378a-3p
- hsa-miR-1260b
- hsa-miR-484
- hsa-miR-21-5p
- hsa-miR-215-5p
- hsa-miR-183-5p
- hsa-miR-877-3p
- hsa-miR-615-3p
- hsa-miR-124-3p
- hsa-miR-193b-3p
- hsa-miR-98-5p
- hsa-miR-17-5p
- hsa-miR-320b
- hsa-miR-331-3p
- hsa-miR-425-5p
- hsa-miR-93-5p
- hsa-miR-191-5p
- hsa-miR-18a-5p
- hsa-miR-221-3p
- hsa-miR-192-5p
- hsa-miR-26b-5p
- hsa-miR-16-5p
- hsa-miR-1301-3p

microRNA set: GO0030867 rough endoplasmic reticulum membrane
